Disease: Absent speech
Species: Homo sapiens
Database: DisGeNET, all sources
UMLS: C1854882
Class: Finding

Score 0.1 to 0.3 (232):
ADSL, RERE, ATP6V1A, ATRX, KIF1A, CACNA1B, CACNA1E, CAMK2A, CAMK2B, CCND2, CDC42, CLCN4, CLIC2, CSNK2A1, CTNNA2, CTNNB1, DAG1, DNM1, DYRK1A, EEF1A2, FGF12, FOXG1, MTOR, FUCA1, GABRB2,
GABRD, GABRG2, GNAO1, GNS, GRIA4, GRIN1, GRIN2B, GRIN2D, GRM1, HTT, HIVEP2, HNRNPH2, HNRNPU, IREB2, KCNA2, KCNB1, KCNQ2, KIF5C, MDH2, MECP2, NTRK2, CHMP1A, PIGA, PPP2R1A, PPP2R5D,
PPP3CA, PRPS1, PURA, ALDH18A1, RAC1, SCN2A, SCN3A, SCN8A, SKI, SLC1A2, SLC1A4, SLC2A1, SLC6A3, SLC16A2, SMARCA2, SMARCE1, SMS, SOX5, STIM1, STXBP1, TBCD, TCF4, TRIO, UBE3A, AIMP2,
KAT6A, AP3B2, ARID1A, TRRAP, CUL4B, KCNAB2, DEGS1, CASK, SLC25A12, CDK13, DPM2, SYNGAP1, ST3GAL5, HERC1, SLC33A1, RAB11B, NRXN1, PMPCB, MPDU1, GABBR2, FRMPD4, KIAA0586, ZEB2, TELO2, NCAPD2,
MED12, HUWE1, WARS2, ZBTB18, SLC9A6, DEAF1, POMT1, FARS2, TBR1, AP4B1, YME1L1, WDR4, CPLX1, CLP1, MID2, WDR45, ERLIN2, CNKSR2, DHX30, IQSEC2, POGZ, RHOBTB2, DENND5A, BICD2, NEDD4L,
MACF1, PIGN, FRRS1L, RAB3GAP2, COG4, PARS2, C2CD3, SETBP1, CNTNAP2, CYFIP2, UQCRQ, PGAP2, DCPS, ANKRD11, PYCR2, GMPPB, GEMIN4, EXOSC3, PIGP, WAC, ACTL6B, HIKESHI, UFC1, UFM1, OTUD6B,
TRAPPC2L, TUBA8, MAGEL2, TRIT1, CNNM2, PIGG, NCAPG2, RMND1, DARS2, ELP2, PIGV, PACS1, FRMD4A, CCDC88A, NGLY1, VPS11, ASH1L, ALG1, WDR45B, KCNQ5, MFF, KIF15, CCDC47, RARS2, ZMIZ1,
MCOLN1, SNX14, GATAD2B, SHROOM4, ARID1B, ZSWIM6, SPTBN4, TRAPPC11, PRDM16, IFIH1, IRF2BPL, BCL11B, MRPS34, MBOAT7, TMEM231, CARS2, CSPP1, TCTN2, UBA5, PGAP1, WDR26, KLHL15, ASXL3, LNPK, LAS1L,
BLTP1, COG8, GPT2, MFSD2A, LINGO1, SERAC1, PNPT1, UBE3B, TMEM67, STRADA, TIMM50, TBCK, NACC1, TOE1, ISCA2, EARS2, TANGO2, SIK1, TMTC3, AFG2A, BRAT1, EBF3, CHAMP1, PIGW, UNC80,
NEXMIF, LIPT2, SLC6A17, USP27X, ALG11, AP4B1-AS1, NPHP3-ACAD11
